Organism: Homo sapiens
Source: ChEA3 tissue library, pancreas
Content: genes co-expressed with the factor in samples of this tissue

Co-expressed genes (300):
HOXC4, RIMS3, HRH3, TMEM114, ROBO3, WDR86, ANKRD26P3, GNAL, TCAP, PRR9, UCP1, NF1P1, ATP5PDP2, RP11-810K23.10, SDAD1P4, RP11-810K23.9, STATH, LIX1, CSN1S2AP, ASPNAT, OR4N3P, RP11-294C11.11, MUCL1, CSN2, RP11-294C11.7,
RP11-546M4.1, ZKSCAN7P1, CCN3, SMPX, PAGE4, TTC29, IGHVIII-20-2, ENPP3, TPM3P8, RBM20, STARD3, RPS10P21, SLC26A10P, CTD-2233C11.3, NF1P2, KRTAP21-1, HOXD1, PRR27, SYT6, RP11-1037D22.1, KRTAP6-2, RP11-545E8.1, DKK4, NKD1, OR4N4,
OR11J5P, FGF3, APCDD1, UBE2V1P11, ASNSP6, AC009336.19, OR7E101P, CTC-447K7.1, AC171558.1, ZAP70, CTB-95D12.1, CHRNA6, RP11-185J20.2, HOXB4, CDK15, RP11-290L7.3, RBFOX1, RP11-413N13.1, NF1P9, RP11-82O2.2, RP11-144C9.1, ATP5PBP5, ST8SIA2, TMEM132C, DNAH9,
HOXD4, AC136352.3, OLFM3, ERC2, DKK3, DPYSL5, SHOX2, RGS13, PLCZ1, HOXD3, HOXB2, RP4-718P11.1, OR11K1P, SLC45A2, WNT16, CRYGN, ANP32BP3, PRKCZ, TWIST2, HSPA12A, TMEFF2, ODAM, RP11-1036F1.1, SELENBP1, GAL3ST4,
NDFIP1P1, KREMEN1, RP11-495P10.4, SOX3, MAF, RPL6P2, C11orf98P1, ANKRD20A11P, HPS4, LINGO1, HOXB1, HOXA4, DBX1, CYP51A1P3, CA4, C20orf204, NKAIN2, ADGRB2, NEFL, HES5, XIRP2, AXIN2, RASL11B, APBA2, SGCG,
TRHDE, PGBDF, RBM24, KRTAP22-2, KRTAP6-3, LRCOL1, DMRT2, GATA1, FIBCD1, ARMC5, AC136896.2, BSX, NBPF20, RP11-1236K1.11, NEUROD4, CLDN5, UNCX, CYP4F29P, HDAC1P1, RP11-200A13.3, KCNJ5, PRSS56, HOXA1, NFAM1, IGFBP2,
DDAH2, ITGA8, HEY1, TRDJ4, DEFB136, RP11-378I6.2, MTND5P40, GPR15, RP11-315O8.1, IQCH, FAM181A, GRIK4, HS3ST4, RP11-928F19.3, TTLL7, ADRB3, ADGRL3, TATDN2P3, SLC9A2, SOX21, LEF1, POU3F3, NRARP, KCNA10, NR2F1,
TUBB2B, RPL12P48, POU3F2, CSNK2A3, RASL10B, SETP21, RP11-627D16.2, TBXT, HEPN1, SUFU, SDK2, FRZB, CHCHD4P2, NHLH1, RP11-665E10.3, PDZD4, CTD-2218K11.3, HMGB1P29, KCNMB4, PTMS, COLGALT2, SCML1, ETV5, MAPK11, POLN,
KREMEN2, AGXT2, ASXL1, HOXA5, SOX2, KCNH3, AR, GAS2L2, NTM, CASS4, PCDH19, PLTP, AFAP1L1, GRIA1, COL6A4P2, HYI, SAT1, IGDCC3, NHLRC4, FGD1, SYTL2, SNRPFP2, PDE2A, LRRC4B, CNTFR,
ZNF663P, CPNE6, HOXA3, RP11-11L12.2, RP11-75N20.2, CTXN1, GFRA1, PSD2, RP4-655L22.5, CRLS1, TCF7, LSAMP, EMID1, CPNE2, CPZ, CIMIP2B, KIF21B, RHOT1P2, POU3F4, ANKFN1, HOXB3, BCAM, FZD2, ENO1P2, AC005178.1,
HOXA2, RP11-528M18.3, FLT3LG, LAMP5, LBX2, CBLIF, NTNG2, C2orf69P3, NCAN, RP11-364B14.3, RPS15P5, LRAT, RUNX2, GDF3, ZMYM3, GAREM2, ARHGEF25, TRAJ58, NR2F6, CACNA2D3, IGF2, CACNA1I, VANGL2, GSX2, DMRT3,
GPX5, FAM171A2, AC138647.1, USP11, RP11-340E6.1, RP11-834C11.12, ELFN1, ADCY3, AC092421.1, RFX4, RP11-428I12.1, NRXN3, MYOZ3, TSPAN5, PCBP4, CACHD1, CTNNBL1, ZIC2, CARM1, ATG9A, PHF21B, WBP1L, TRDC, MYH7B, RAPGEF3

Transcription factor: HOXC5 (homeobox C5)
